Organism: Homo sapiens
Source: ChEA3 tissue library, all tissues
Content: genes co-expressed with the factor in samples of this tissue

Co-expressed genes (300):
FOSL1, NACC1, LMNB2, CAVIN3, PTBP1, TRIM28, XAGE1A, CST2, KIFC1, FKBP1A, EIF5A, CST1, MTCH1, KHSRP, PHLDA2, XAGE1B, SLC29A1, VARS1, CARM1, RCC2, POU5F1, HMGA1P1, PODXL, CST4, ZSCAN10,
PRMT1, SPINDOC, SSRP1, NT5E, ILF3, PKN1, SEPHS1, MYEOV, GATAD2A, PGAM1, RAB34, LIN28A, SNRPB, CAD, POLD1, LRRC59, CLDN6, EIF3B, HNRNPL, SPANXB1, CDC20, PPP1R14B, LMNB1, LRRK1, PPM1G,
TKT, PRRC2A, GANAB, CFL1, LMNA, HNRNPUL1, PKM, HNRNPAB, AHCY, BSG, EIF4G1, PLAU, S100A16, SNRPA, COL13A1, HNRNPM, PSMD2, INCENP, ICMT, TNFRSF12A, TCF3, RAVER1, PLEK2, DAP, HDGF,
ATAD3A, TOMM40, VRTN, EIF4H, FOXM1, U2AF2, WDR5, SLC1A5, SLCO4A1, DDX54, STRN4, RANGAP1, PLP2, SMARCD1, ZBTB12, YBX1, MCM5, TUBB, STIP1, PYCR1, PSMD3, CDCA5, NCAPG2, MCM4, TRAF7,
PES1, BAG6, ADRM1, WDR1, ACTN4, FBXL19, DAZAP1, SZRD1, SMPD4, TCF19, PRPF19, NCLN, CLIC1, TPM4, TEAD4, FADD, HES3, UBE2S, RPL8, GCN1, PRELID1, SPRY4, MYBBP1A, APCDD1L, DRAP1,
RAB1B, PSME3, SLC39A1, TK1, NCAPD2, EIF6, PLCB3, SMARCA4, TRIM71, RCC1, TEAD2, PABPC1, TAF6, TPD52L2, DCAF15, NPM3, GAPDH, ERCC2, PLIN3, SENP3, DHX37, PLK1, NOC2L, NELFB, CHERP,
EPHA2, PPP5C, TTLL12, MCM3, HIRA, EEF2, KLF16, CDC37, KPNB1, FSCN1, POLR2E, LASP1, NECTIN2, PHF19, SPANXC, PFAS, TPX2, H2AX, MCM2, PXN, E2F1, VCP, RAC3, GTF2H4, IGF2BP3,
DNMT3B, HCFC1, PHC1P1, CCDC86, LARP1, FLII, HNRNPD, MRPL12, SERBP1, MLEC, CYP2S1, PDAP1, PA2G4, TAF15, MYBL2, NUP205, KDELR1, ABL1, IRAK1, TACC3, ERF, CCNA2, PFN1, NIBAN2, CYC1,
C13orf42, RRS1, AP2S1, SLC39A7, USP5, CCDC124, CALR, CCT7, KIF2C, FUS, PHB1, PBX2, SGTA, NT5DC2, ARL2, KLHDC3, LONP1, IMPDH2, CDCP1, POLD2, SYDE1, CBS, IGFBP4, PHC1, CCAR2,
LSM4, SF3B4, HYOU1, PTTG1IP, RNF26, PPP2R5D, PKMYT1, IFRD2, NONO, FBL, UNG, SERPINH1, SHMT2, PDIA4, TMED9, CAPN2, CCND1, RRP9, HNRNPA3, RCOR2, THOP1, SLC52A2, C1QBP, DYNC2I2, SMARCC1,
BAX, ARHGAP11A, TRAP1, SAE1, IPO4, POLRMT, SRPK1, MRPL4, PRMT5, BCL2L1, PPIA, NUDC, CRTAP, ATXN2L, PDLIM7, NME2, RAD23B, FEN1, MCM7, RBM42, PAICS, PRSS23, TCOF1, TENT5B, MAPKAP1,
PPP1CC, SHC1, BABAM1, DBN1, BAK1, SCAF1, ETV4, IPO7, SPAG5, SND1, PARP1, CDC25A, ETF1, CHTF8, AP1S1, SF3A2, IGF2BP1, GPR176, F2RL1, SMG5, PPIAP22, HNRNPF, ADISSP, SRRT, SIGMAR1

Transcription factor: HMGA1 (high mobility group AT-hook 1)
